Relations of Homo sapiens BTF3 in curated interaction databases, through Pathway Commons

BTF3 interacts with ABCF2 (BioGRID) [PMID 33644029]; ABI1 (BioGRID) [PMID 35831314]; ABLIM1 (BioGRID) [PMID 33644029]; ACAA2 (BioGRID) [PMID 33644029]; ACADVL (BioGRID) [PMID 33644029]; ACTA1 (BioGRID) [PMID 33644029]; ACTB (BioGRID) [PMID 33644029]; ACTBL2 (BioGRID) [PMID 33644029]; ACTG1 (BioGRID) [PMID 33644029]; ACTN1 (BioGRID) [PMID 33644029]; ACTN4 (BioGRID) [PMID 33644029]; ACTR1A (BioGRID) [PMID 33644029]; ACTR2 (BioGRID) [PMID 33644029]; ACTR3 (BioGRID) [PMID 33644029]; ADAR (BioGRID) [PMID 33644029]; AHNAK (BioGRID) [PMID 33644029]; ALDOA (BioGRID) [PMID 33644029]; ANK2 (BioGRID) [PMID 33961781]; ANK3 (BioGRID) [PMID 33961781, 34079125]; ANXA2 (BioGRID) [PMID 33644029]; AP2A1 (BioGRID) [PMID 33644029]; APP (BioGRID) [PMID 21832049]; ARF4 (BioGRID) [PMID 33644029]; ARF6 (IntAct) [PMID 17353931]; ARHGAP4 (BioGRID) [PMID 33644029].
BTF3 interacts with ARHGAP42 (BioGRID) [PMID 32203420]; ARPC1B (BioGRID) [PMID 33644029]; ARPC2 (BioGRID) [PMID 33644029]; ARPC3 (BioGRID) [PMID 33644029]; ARPC4 (BioGRID) [PMID 33644029]; ARPC5L (BioGRID) [PMID 33644029]; ATAD3A (BioGRID) [PMID 33644029]; ATAD3B (BioGRID) [PMID 33644029]; ATF1 (BioGRID) [PMID 33644029]; ATG16L1 (BioGRID) [PMID 30196744]; ATG9A (BioGRID) [PMID 35271311]; ATP11C (BioGRID) [PMID 33644029]; ATP5F1A (BioGRID) [PMID 33644029]; ATP5F1C (BioGRID) [PMID 33644029]; ATP6V0A2 (BioGRID) [PMID 33961781]; ATXN2L (BioGRID) [PMID 33644029]; BAG1 (BioGRID) [PMID 34428256]; BAG2 (BioGRID) [PMID 33644029]; BANF1 (BioGRID) [PMID 33644029]; BANP (BioGRID) [PMID 33644029]; BAP1 (BioGRID) [PMID 35446349]; BCAR1 (BioGRID) [PMID 33644029]; BCLAF1 (BioGRID) [PMID 33644029]; BMAL1 (BioGRID) [PMID 33644029]; BRD4 (BioGRID) [PMID 32416067].
BTF3 interacts with BTF3L4 (BioGRID) [PMID 26344197, 33644029]; BUB3 (BioGRID) [PMID 33644029]; C1QBP (BioGRID) [PMID 33644029]; C4orf54 (BioGRID) [PMID 33644029]; C9orf72 (IntAct) [PMID 29950492]; CAD (BioGRID) [PMID 33644029]; CALCOCO2 (BioGRID) [PMID 33644029]; CALD1 (BioGRID) [PMID 33644029]; CALM1 (BioGRID) [PMID 33644029]; CALM2 (BioGRID) [PMID 33644029]; CALM3 (BioGRID) [PMID 33644029]; CALML3 (BioGRID) [PMID 33644029]; CALU (BioGRID) [PMID 33644029]; CAMK2D (IntAct) [PMID 29426014]; CANX (BioGRID) [PMID 33644029]; CAPRIN1 (BioGRID) [PMID 33644029]; CAPZA1 (BioGRID) [PMID 33644029]; CAPZA2 (BioGRID) [PMID 33644029]; CAPZB (BioGRID) [PMID 33644029]; CASZ1 (BioGRID) [PMID 33644029]; CBFB (BioGRID) [PMID 33644029]; CCT3 (BioGRID) [PMID 33644029]; CCT4 (BioGRID) [PMID 33644029]; CD59 (BioGRID) [PMID 33644029]; CDC42 (BioGRID) [PMID 31478661, 33644029].
BTF3 interacts with CDX1 (BioGRID) [PMID 33644029]; CDX2 (BioGRID) [PMID 33644029]; CDX4 (BioGRID) [PMID 33644029]; CEBPZ (BioGRID) [PMID 33644029]; CENPJ (IntAct/BioGRID) [PMID 26638075]; CEP120 (IntAct/BioGRID) [PMID 26638075]; CEP164 (IntAct/BioGRID) [PMID 26638075]; CEP170 (BioGRID) [PMID 33644029]; CEP43 (IntAct/BioGRID) [PMID 26496610]; CEP55 (BioGRID) [PMID 33644029]; CETN2 (IntAct/BioGRID) [PMID 26638075]; CFL1 (BioGRID) [PMID 33644029]; CFTR (IntAct) [PMID 36012204]; CHD1L (BioGRID) [PMID 33644029]; CHD4 (BioGRID) [PMID 33644029]; CHD7 (BioGRID) [PMID 33644029]; CHMP1A (BioGRID) [PMID 33644029]; CHMP1B (BioGRID) [PMID 33644029]; CHMP2A (BioGRID) [PMID 33644029]; CHMP2B (BioGRID) [PMID 33644029]; CHMP3 (BioGRID) [PMID 33644029]; CHMP4A (BioGRID) [PMID 33644029]; CHMP5 (BioGRID) [PMID 33644029]; CHTOP (BioGRID) [PMID 33644029]; CIT (BioGRID) [PMID 31586073].
BTF3 interacts with CLEC4D (BioGRID) [PMID 34709727]; CLTA (BioGRID) [PMID 33644029]; CLTC (BioGRID) [PMID 33644029]; CNBP (BioGRID) [PMID 33644029]; CNTROB (IntAct/BioGRID) [PMID 26638075]; COP1 (BioGRID) [PMID 37689310]; COPG1 (BioGRID) [PMID 33644029]; COPG2 (BioGRID) [PMID 33644029]; CORO1B (BioGRID) [PMID 33644029]; CORO1C (BioGRID) [PMID 33644029]; CORO6 (BioGRID) [PMID 33644029, 33961781]; CSDE1 (BioGRID) [PMID 33644029]; CSNK2A2 (IntAct/BioGRID) [PMID 26496610]; CSNK2B (BioGRID/HPRD) [PMID 10094400]; CTNNB1 (BioGRID) [PMID 15492215, 27684187, 33644029]; CUL3 (BioGRID) [PMID 35563538]; CUX1 (BioGRID) [PMID 33644029]; DBN1 (BioGRID) [PMID 33644029]; DCD (BioGRID) [PMID 33644029]; DCTN1 (IntAct/BioGRID) [PMID 26638075]; DCTN4 (BioGRID) [PMID 33644029]; DDRGK1 (BioGRID) [PMID 32807901]; DDX1 (BioGRID) [PMID 33644029]; DDX17 (BioGRID) [PMID 33644029]; DDX18 (BioGRID) [PMID 33644029].
BTF3 interacts with DDX3X (BioGRID) [PMID 33644029]; DDX47 (BioGRID) [PMID 33644029]; DDX5 (BioGRID) [PMID 33644029]; DDX50 (BioGRID) [PMID 33644029]; DDX6 (BioGRID) [PMID 33644029]; DHCR24 (BioGRID) [PMID 33644029]; DHCR7 (BioGRID) [PMID 33644029]; DHFR2 (BioGRID) [PMID 34079125]; DHX15 (BioGRID) [PMID 33644029]; DHX30 (BioGRID) [PMID 33644029]; DHX9 (BioGRID) [PMID 33644029]; DKC1 (BioGRID) [PMID 33644029]; DLST (BioGRID) [PMID 33644029]; DNAJA1 (BioGRID) [PMID 33644029]; DNAJA2 (BioGRID) [PMID 33644029]; DNAJB12 (BioGRID) [PMID 35271311]; DNAJC9 (BioGRID) [PMID 35831314]; DR1 (BioGRID) [PMID 33644029]; DRAP1 (BioGRID) [PMID 33644029]; DSP (BioGRID) [PMID 33644029]; DSTN (BioGRID) [PMID 33644029]; DYNC1H1 (BioGRID) [PMID 33644029]; DYNC1I1 (BioGRID) [PMID 28718761]; DYNLL1 (BioGRID) [PMID 33644029]; EBNA1BP2 (BioGRID) [PMID 33644029].
BTF3 interacts with EEF1A1 (BioGRID) [PMID 33644029]; EEF1G (BioGRID) [PMID 33644029]; EEF2 (BioGRID) [PMID 33644029]; EFHD2 (BioGRID) [PMID 33644029]; EFTUD2 (BioGRID) [PMID 28515276]; EGLN1 (BioGRID) [PMID 33961781]; EHD4 (BioGRID) [PMID 33644029]; EIF2AK2 (BioGRID) [PMID 33644029]; EIF2S1 (BioGRID) [PMID 33644029]; EIF2S3 (BioGRID) [PMID 33644029]; EIF3B (BioGRID) [PMID 33644029]; EIF3D (BioGRID) [PMID 33644029]; EIF3F (BioGRID) [PMID 31527668]; EIF4A1 (BioGRID) [PMID 33644029]; EIF4G1 (BioGRID) [PMID 33644029]; EIF4H (BioGRID) [PMID 33644029, 35271311]; EIF5A (BioGRID) [PMID 33644029]; EIF6 (IntAct) [PMID 17353931]; ELAVL1 (BioGRID) [PMID 33644029]; EMD (BioGRID) [PMID 33644029]; ENO1 (BioGRID) [PMID 33644029]; ERH (BioGRID) [PMID 33644029]; ERICH5 (BioGRID) [PMID 33961781]; ESR1 (IntAct/BioGRID) [PMID 18025262, 31527615]; ESR2 (BioGRID) [PMID 29509190].
BTF3 interacts with FAM98A (BioGRID) [PMID 33644029]; FARP1 (BioGRID) [PMID 33644029]; FASN (BioGRID) [PMID 33644029]; FBL (BioGRID) [PMID 33644029]; FHIP1A (IntAct) [PMID 34882091]; FHL2 (BioGRID) [PMID 33644029]; FLG2 (BioGRID) [PMID 33644029]; FLII (BioGRID) [PMID 33644029]; FLNA (BioGRID) [PMID 33644029]; FLNB (BioGRID) [PMID 33644029]; FLOT2 (BioGRID) [PMID 33961781]; FMR1 (BioGRID) [PMID 33644029]; FOXA1 (BioGRID) [PMID 30572598]; FOXK1 (BioGRID) [PMID 33644029]; FTH1 (BioGRID) [PMID 33644029]; FUS (BioGRID) [PMID 33644029]; FXR1 (BioGRID) [PMID 33644029]; FXR2 (BioGRID) [PMID 33644029]; G3BP1 (BioGRID) [PMID 33644029]; G3BP2 (BioGRID) [PMID 33644029]; GAPDH (BioGRID) [PMID 33644029]; GAR1 (BioGRID) [PMID 33644029]; GAS2L3 (BioGRID) [PMID 33644029]; GET4 (BioGRID) [PMID 33644029]; GNAI1 (BioGRID) [PMID 33644029].
BTF3 interacts with GNAI2 (BioGRID) [PMID 33644029]; GNB2 (BioGRID) [PMID 33644029, 37689310]; GNG10 (BioGRID) [PMID 33961781]; GNG12 (BioGRID) [PMID 33644029]; GRB10 (IntAct/BioGRID) [PMID 31980649]; GRN (BioGRID) [PMID 33644029]; GSK3A (BioGRID) [PMID 36779422]; GSK3B (BioGRID) [PMID 36779422]; GSN (BioGRID) [PMID 33644029]; GTF2I (BioGRID) [PMID 33644029]; H1-0 (BioGRID) [PMID 33644029]; H1-2 (BioGRID) [PMID 33644029]; H1-4 (BioGRID) [PMID 33644029]; H1-5 (BioGRID) [PMID 33644029]; H2AC21 (BioGRID) [PMID 33644029]; H2AX (IntAct/BioGRID) [PMID 20000738]; H2AZ1 (BioGRID) [PMID 33644029]; H2AZ2 (BioGRID) [PMID 33644029]; H2BC10 (BioGRID) [PMID 33644029]; H2BC11 (BioGRID) [PMID 33644029]; H2BC12 (BioGRID) [PMID 33644029]; H2BC12L (BioGRID) [PMID 33644029]; H2BC13 (BioGRID) [PMID 33644029]; H2BC14 (BioGRID) [PMID 33644029]; H2BC15 (BioGRID) [PMID 33644029].
BTF3 interacts with H2BC17 (BioGRID) [PMID 33644029]; H2BC18 (BioGRID) [PMID 33644029]; H2BC21 (BioGRID) [PMID 33644029]; H2BC3 (BioGRID) [PMID 33644029]; H2BC4 (BioGRID) [PMID 33644029]; H2BC5 (BioGRID) [PMID 33644029]; H2BC6 (BioGRID) [PMID 33644029]; H2BC7 (BioGRID) [PMID 33644029]; H2BC8 (BioGRID) [PMID 33644029]; H2BC9 (BioGRID) [PMID 33644029]; H3-3A (BioGRID) [PMID 33644029]; H3-3B (BioGRID) [PMID 33644029]; H3-4 (BioGRID) [PMID 33644029]; H3C1 (BioGRID) [PMID 33644029]; H3C10 (BioGRID) [PMID 33644029]; H3C11 (BioGRID) [PMID 33644029]; H3C12 (BioGRID) [PMID 33644029]; H3C13 (BioGRID) [PMID 33644029]; H3C14 (BioGRID) [PMID 33644029]; H3C15 (BioGRID) [PMID 33644029]; H3C2 (BioGRID) [PMID 33644029]; H3C3 (BioGRID) [PMID 33644029]; H3C4 (BioGRID) [PMID 33644029]; H3C6 (BioGRID) [PMID 33644029]; H3C7 (BioGRID) [PMID 33644029].
BTF3 interacts with H3C8 (BioGRID) [PMID 33644029]; H4C1 (BioGRID) [PMID 33644029]; H4C11 (BioGRID) [PMID 33644029]; H4C12 (BioGRID) [PMID 33644029]; H4C13 (BioGRID) [PMID 33644029]; H4C14 (BioGRID) [PMID 33644029]; H4C15 (BioGRID) [PMID 33644029]; H4C16 (BioGRID) [PMID 33644029]; H4C2 (BioGRID) [PMID 33644029]; H4C3 (BioGRID) [PMID 33644029]; H4C4 (BioGRID) [PMID 33644029]; H4C5 (BioGRID) [PMID 33644029]; H4C6 (BioGRID) [PMID 33644029]; H4C8 (BioGRID) [PMID 33644029]; H4C9 (BioGRID) [PMID 33644029]; HADHA (BioGRID) [PMID 33644029]; HADHB (BioGRID) [PMID 33644029]; HDAC1 (BioGRID) [PMID 33644029]; HDAC2 (BioGRID) [PMID 33644029]; HERC2 (BioGRID) [PMID 33644029]; HIF1AN (IntAct/BioGRID) [PMID 26972000]; HIRA (BioGRID) [PMID 33644029]; HLA-B (IntAct) [PMID 17353931]; HMGA1 (BioGRID) [PMID 33644029]; HNF4A (BIND) [PMID 14988562].
BTF3 interacts with HNRNPA1 (BioGRID) [PMID 33644029]; HNRNPA2B1 (BioGRID) [PMID 33644029]; HNRNPA3 (BioGRID) [PMID 33644029]; HNRNPC (BioGRID) [PMID 33644029]; HNRNPF (BioGRID) [PMID 33644029]; HNRNPH1 (BioGRID) [PMID 33644029]; HNRNPK (BioGRID) [PMID 33644029]; HNRNPL (BioGRID) [PMID 33644029]; HNRNPM (BioGRID) [PMID 33644029]; HNRNPR (BioGRID) [PMID 33644029]; HNRNPU (BioGRID) [PMID 33644029]; HNRNPUL1 (BioGRID) [PMID 33644029]; HOXA3 (BioGRID) [PMID 33644029]; HRNR (BioGRID) [PMID 33644029]; HSCB (IntAct/BioGRID) [PMID 28380382]; HSP90AA1 (BioGRID) [PMID 33644029]; HSP90AB1 (BioGRID) [PMID 33644029]; HSP90B1 (BioGRID) [PMID 33644029]; HSPA1A (BioGRID) [PMID 32687490, 33644029]; HSPA1B (BioGRID) [PMID 32687490, 33644029]; HSPA1L (BioGRID) [PMID 35271311]; HSPA4 (BioGRID) [PMID 33644029, 35271311]; HSPA5 (BioGRID) [PMID 33644029]; HSPA7 (BioGRID) [PMID 32687490, 33644029]; HSPA8 (BioGRID) [PMID 33644029, 35271311].
BTF3 interacts with HSPA9 (BioGRID) [PMID 33644029]; HSPB1 (BioGRID) [PMID 33644029]; HSPD1 (BioGRID) [PMID 33644029]; HSPH1 (BioGRID) [PMID 33644029, 35271311]; IFI16 (IntAct/BioGRID) [PMID 25665578, 25693804]; IFTAP (IntAct/BioGRID) [PMID 18433331]; IGF2BP1 (BioGRID) [PMID 33644029]; IGF2BP2 (BioGRID) [PMID 33644029]; IGF2BP3 (BioGRID) [PMID 33644029]; IGKV4-1 (BioGRID) [PMID 33644029]; IKBKE (IntAct) [PMID 17353931]; ILF2 (BioGRID) [PMID 33644029]; ILF3 (BioGRID) [PMID 33644029]; ILK (BioGRID) [PMID 33644029]; IMPDH2 (BioGRID) [PMID 33644029]; INF2 (BioGRID) [PMID 33644029]; IQGAP2 (BioGRID) [PMID 33644029]; IST1 (BioGRID) [PMID 33644029]; ITFG1 (BioGRID) [PMID 25437307]; ITPR1 (BioGRID) [PMID 35271311]; ITPR2 (BioGRID) [PMID 33644029]; ITPR3 (BioGRID) [PMID 33644029]; ITPRID2 (BioGRID) [PMID 33644029]; ITSN1 (BioGRID) [PMID 33644029]; ITSN2 (BioGRID) [PMID 33644029].
BTF3 interacts with KBTBD4 (BioGRID) [PMID 33417871]; KCNJ2 (IntAct) [PMID 32541000]; KHDRBS1 (BioGRID) [PMID 33644029]; KHSRP (BioGRID) [PMID 33644029]; KIAA1217 (BioGRID) [PMID 33644029]; KIF2A (BioGRID) [PMID 33644029]; KIF4A (BioGRID) [PMID 33644029]; KIF4B (BioGRID) [PMID 33644029]; KPNB1 (BioGRID) [PMID 33644029]; KRT1 (BioGRID) [PMID 33644029]; KRT10 (BioGRID) [PMID 33644029]; KRT14 (BioGRID) [PMID 33644029]; KRT18 (BioGRID) [PMID 33644029]; KRT19 (BioGRID) [PMID 33644029]; KRT23 (BioGRID) [PMID 33644029]; KRT5 (BioGRID) [PMID 33644029]; KRT8 (BioGRID) [PMID 33644029]; KRT9 (BioGRID) [PMID 33644029]; LAMB1 (BioGRID) [PMID 33644029]; LAMTOR2 (BioGRID) [PMID 33961781]; LARP1 (BioGRID) [PMID 33644029]; LASP1 (BioGRID) [PMID 33644029]; LEF1 (BioGRID) [PMID 33644029]; LEMD2 (BioGRID) [PMID 33644029]; LGALS1 (BioGRID) [PMID 33644029].
BTF3 interacts with LGALS8 (BioGRID) [PMID 33644029]; LGR6 (BioGRID) [PMID 33644029]; LIG3 (BioGRID) [PMID 33644029]; LILRB4 (BioGRID) [PMID 33644029]; LIMA1 (BioGRID) [PMID 33644029]; LIMCH1 (BioGRID) [PMID 33961781]; LIMS1 (BioGRID) [PMID 33644029]; LIMS3 (BioGRID) [PMID 33644029]; LIMS4 (BioGRID) [PMID 33644029]; LMNA (BioGRID) [PMID 33644029]; LMNB1 (BioGRID) [PMID 33644029]; LMO7 (BioGRID) [PMID 33644029]; LRPPRC (BioGRID) [PMID 33644029]; LRRC59 (BioGRID) [PMID 33644029]; LRRFIP2 (BioGRID) [PMID 33644029]; LSM12 (BioGRID) [PMID 33644029]; LUZP1 (BioGRID) [PMID 33644029]; LYAR (BioGRID) [PMID 33644029]; LYN (BioGRID) [PMID 33961781]; LYPLAL1 (BioGRID) [PMID 33644029]; MAD2L1 (BioGRID) [PMID 24981860]; MAP1B (BioGRID) [PMID 33644029]; MAP2K3 (IntAct/BioGRID) [PMID 31980649]; MAPK8IP2 (BioGRID) [PMID 33961781]; MAPT (IntAct) [PMID 35063084].
BTF3 interacts with MATR3 (BioGRID) [PMID 26344197, 33644029]; MCM3 (BioGRID) [PMID 33644029]; MCM7 (BioGRID) [PMID 33644029]; MECP2 (BioGRID) [PMID 33644029]; MED21 (HPRD) [PMID 2320128]; METAP1 (BioGRID) [PMID 33961781]; MFGE8 (BioGRID) [PMID 33644029]; MIB1 (BioGRID) [PMID 33961781]; MKI67 (BioGRID) [PMID 33644029]; MOB3C (BioGRID) [PMID 37536630]; MORC2 (BioGRID) [PMID 33644029]; MPHOSPH8 (BioGRID) [PMID 33644029]; MPRIP (BioGRID) [PMID 33644029]; MRPL11 (BioGRID) [PMID 33644029]; MRPL13 (BioGRID) [PMID 33644029]; MRPS25 (BioGRID) [PMID 33644029]; MRPS26 (BioGRID) [PMID 33644029]; MRPS6 (BioGRID) [PMID 33644029]; MSLN (BioGRID) [PMID 33961781]; MTA1 (BioGRID) [PMID 33644029]; MTA2 (BioGRID) [PMID 33644029]; MTA3 (BioGRID) [PMID 33644029]; MYBBP1A (BioGRID) [PMID 33644029]; MYC (BioGRID) [PMID 35013218]; MYCN (BioGRID) [PMID 35013218].
BTF3 interacts with MYH10 (BioGRID) [PMID 33644029]; MYH14 (BioGRID) [PMID 33644029]; MYH2 (BioGRID) [PMID 33644029]; MYH7 (BioGRID) [PMID 33644029]; MYH9 (BioGRID) [PMID 33644029]; MYL1 (BioGRID) [PMID 33644029]; MYL10 (BioGRID) [PMID 33644029]; MYL11 (BioGRID) [PMID 33644029]; MYL12B (BioGRID) [PMID 33644029]; MYL6 (BioGRID) [PMID 33644029]; MYL6B (BioGRID) [PMID 33644029]; MYL9 (BioGRID) [PMID 33644029]; MYO18A (BioGRID) [PMID 33644029]; MYO1B (BioGRID) [PMID 33644029]; MYO1C (BioGRID) [PMID 33644029]; MYO1D (BioGRID) [PMID 33644029]; MYO1E (BioGRID) [PMID 33644029]; MYO5A (BioGRID) [PMID 33644029]; MYO6 (BioGRID) [PMID 33644029]; NAA15 (BioGRID) [PMID 33961781]; NAA30 (BioGRID) [PMID 33961781]; NAA35 (BioGRID) [PMID 33961781]; NAA40 (IntAct/BioGRID) [PMID 32296183, 33916271]; NACA (BioGRID) [PMID 10982809, 21203952, 24981860, 26344197, 30948508, 33644029 and 2 more]; NACA2 (BioGRID) [PMID 22939629, 26344197, 33961781, 35271311].
BTF3 interacts with NACAD (BioGRID) [PMID 33961781]; NAP1L4 (BioGRID) [PMID 33644029]; NBR1 (BioGRID) [PMID 33545068]; NCL (BioGRID) [PMID 33644029]; NCOA4 (BioGRID) [PMID 33644029]; NDUFA9 (BioGRID) [PMID 33644029]; NES (BioGRID) [PMID 33644029]; NEUROG1 (BioGRID) [PMID 33644029]; NFAT5 (BioGRID) [PMID 33644029]; NHP2 (BioGRID) [PMID 33644029]; NIPSNAP2 (BioGRID) [PMID 33644029]; NMT2 (IntAct/BioGRID) [PMID 32296183]; NONO (BioGRID) [PMID 33644029]; NOP10 (BioGRID) [PMID 33644029]; NOP56 (BioGRID) [PMID 33644029]; NOP58 (BioGRID) [PMID 33644029]; NOTO (IntAct/BioGRID) [PMID 32296183]; NPM1 (BioGRID) [PMID 33644029]; NR2C2 (BioGRID) [PMID 30463901]; NUBP2 (BioGRID) [PMID 24981860]; NUDT21 (BioGRID) [PMID 33644029]; NUMA1 (BioGRID) [PMID 33644029]; NUP133 (BioGRID) [PMID 35831314]; OIP5 (BioGRID) [PMID 35271311]; OPA1 (BioGRID) [PMID 33644029].
BTF3 interacts with OSBPL3 (BioGRID) [PMID 33644029]; PABPC1 (BioGRID) [PMID 33644029]; PABPC4 (BioGRID) [PMID 33644029]; PAK2 (IntAct) [PMID 17353931]; PARP1 (BioGRID) [PMID 33644029]; PAWR (BioGRID) [PMID 33644029]; PCBP1 (BioGRID) [PMID 33644029]; PCBP2 (BioGRID) [PMID 33644029]; PCM1 (IntAct/BioGRID) [PMID 26638075, 33644029]; PDCD4 (BioGRID) [PMID 22863883]; PDCD6IP (BioGRID) [PMID 33644029]; PDE4A (BioGRID) [PMID 33644029]; PDF (BioGRID) [PMID 33961781]; PDIA3 (BioGRID) [PMID 33644029]; PDLIM7 (BioGRID) [PMID 33644029]; PDRG1 (BioGRID) [PMID 22939629]; PFN1 (BioGRID) [PMID 33644029]; PGAM5 (BioGRID) [PMID 33644029]; PHF6 (BioGRID) [PMID 33644029]; PHGDH (BioGRID) [PMID 33644029]; PINX1 (IntAct) [PMID 17353931]; PKM (BioGRID) [PMID 33644029]; PKN2 (IntAct/BioGRID) [PMID 26496610]; PKP2 (BioGRID) [PMID 33644029]; PKP3 (BioGRID) [PMID 33644029].
BTF3 interacts with PLEC (BioGRID) [PMID 33644029]; PMAIP1 (BioGRID) [PMID 32913203]; POC1A (IntAct/BioGRID) [PMID 26638075]; POLA1 (BioGRID) [PMID 33961781]; POLA2 (BioGRID) [PMID 33961781]; POLR2B (BioGRID/HPRD) [PMID 2320128]; POLRMT (BioGRID) [PMID 33644029]; PPFIBP1 (BioGRID) [PMID 33644029]; PPIA (BioGRID) [PMID 33644029]; PPP1CA (BioGRID) [PMID 33644029]; PPP1CB (BioGRID) [PMID 33644029]; PPP1R12A (BioGRID) [PMID 33644029]; PPP1R12C (BioGRID) [PMID 33644029]; PPP2R1A (BioGRID) [PMID 22863883]; PPP2R5A (BioGRID) [PMID 33644029]; PRC1 (BioGRID) [PMID 31586073]; PRDX1 (BioGRID) [PMID 33644029]; PRDX2 (BioGRID) [PMID 33644029]; PRF1 (BioGRID) [PMID 33644029]; PRIM1 (BioGRID) [PMID 33961781]; PRIM2 (BioGRID) [PMID 33961781]; PRKAA2 (BioGRID) [PMID 24981860]; PRKAG1 (BioGRID) [PMID 24981860]; PRKDC (BioGRID) [PMID 33644029]; PRKRA (BioGRID) [PMID 33644029].
BTF3 interacts with PRMT1 (BioGRID) [PMID 33644029]; PRNP (BioGRID) [PMID 33644029]; PROX1 (BioGRID) [PMID 33644029]; PRPF6 (BioGRID) [PMID 33644029]; PRPF8 (BioGRID) [PMID 33644029]; PRSS1 (BioGRID) [PMID 33644029]; PRSS3P2 (BioGRID) [PMID 33644029]; PSMC1 (BioGRID) [PMID 33644029]; PSMD2 (BioGRID) [PMID 33644029]; PSMD8 (BioGRID) [PMID 33644029]; PTBP1 (BioGRID) [PMID 33644029]; PTCD3 (BioGRID) [PMID 33644029]; PTER (BioGRID) [PMID 33961781]; PTGES3 (BioGRID) [PMID 24981860, 33644029]; PYGB (BioGRID) [PMID 33644029]; RAB10 (BioGRID) [PMID 33644029]; RAB13 (BioGRID) [PMID 33644029]; RACK1 (BioGRID) [PMID 33644029]; RAD50 (BioGRID) [PMID 33644029]; RAI14 (BioGRID) [PMID 33644029]; RALY (BioGRID) [PMID 33644029]; RAN (BioGRID) [PMID 33644029]; RANBP1 (BioGRID) [PMID 33644029]; RANBP2 (BioGRID) [PMID 33644029]; RARA (BioGRID) [PMID 33644029].
BTF3 interacts with RBBP4 (BioGRID) [PMID 33644029]; RBBP7 (BioGRID) [PMID 33644029]; RBM14 (BioGRID) [PMID 33644029]; RBMX (BioGRID) [PMID 33644029]; RCN1 (BioGRID) [PMID 33644029]; RCN2 (BioGRID) [PMID 33644029]; RET (BioGRID) [PMID 26638075, 33644029]; RFC1 (BioGRID) [PMID 33644029]; RFC3 (BioGRID) [PMID 33644029]; RFC5 (BioGRID) [PMID 33644029]; RGPD3 (BioGRID) [PMID 33644029]; RGPD4 (BioGRID) [PMID 33644029]; RGPD5 (BioGRID) [PMID 33644029]; RGPD6 (BioGRID) [PMID 33644029]; RGPD8 (BioGRID) [PMID 33644029]; RHOQ (BioGRID) [PMID 33644029]; RIGI (BioGRID) [PMID 32513696]; RNF181 (BioGRID) [PMID 29511261]; RPA1 (BioGRID) [PMID 33644029]; RPA2 (BioGRID) [PMID 33644029]; RPA3 (BioGRID) [PMID 33644029]; RPAP1 (BioGRID) [PMID 33644029]; RPL10 (IntAct/BioGRID) [PMID 26496610, 33644029]; RPL10A (BioGRID) [PMID 33644029]; RPL11 (BioGRID) [PMID 22939629, 33644029].
BTF3 interacts with RPL12 (BioGRID) [PMID 33644029]; RPL13A (BioGRID) [PMID 33644029]; RPL14 (BioGRID) [PMID 33644029]; RPL15 (BioGRID) [PMID 33644029]; RPL17 (BioGRID) [PMID 33644029]; RPL18 (BioGRID) [PMID 33644029]; RPL18A (BioGRID) [PMID 33644029]; RPL19 (BioGRID) [PMID 33644029]; RPL21 (BioGRID) [PMID 33644029]; RPL22 (BioGRID) [PMID 33644029]; RPL23 (BioGRID) [PMID 33644029]; RPL23A (BioGRID) [PMID 33644029]; RPL24 (BioGRID) [PMID 33644029]; RPL26 (BioGRID) [PMID 33644029]; RPL27 (BioGRID) [PMID 33644029]; RPL27A (BioGRID) [PMID 33644029]; RPL28 (BioGRID) [PMID 33644029]; RPL29 (BioGRID) [PMID 22939629, 33644029]; RPL3 (BioGRID) [PMID 33644029]; RPL30 (BioGRID) [PMID 33644029]; RPL31 (BioGRID) [PMID 33644029, 34079125]; RPL32 (BioGRID) [PMID 33644029]; RPL34 (BioGRID) [PMID 33644029]; RPL35 (BioGRID) [PMID 33644029]; RPL35A (BioGRID) [PMID 33644029].
BTF3 interacts with RPL36 (BioGRID) [PMID 33644029]; RPL36A (BioGRID) [PMID 33644029]; RPL36AL (BioGRID) [PMID 33644029]; RPL37A (BioGRID) [PMID 33644029]; RPL38 (BioGRID) [PMID 33644029]; RPL4 (BioGRID) [PMID 33644029]; RPL5 (BioGRID) [PMID 33644029]; RPL6 (BioGRID) [PMID 33644029]; RPL7 (BioGRID) [PMID 33644029]; RPL7A (BioGRID) [PMID 33644029]; RPL8 (BioGRID) [PMID 33644029]; RPL9 (BioGRID) [PMID 33644029]; RPL9P7 (BioGRID) [PMID 33644029]; RPL9P8 (BioGRID) [PMID 33644029]; RPLP0 (BioGRID) [PMID 33644029]; RPLP1 (BioGRID) [PMID 33644029]; RPLP2 (BioGRID) [PMID 33644029]; RPS10 (BioGRID) [PMID 33644029]; RPS11 (BioGRID) [PMID 33644029]; RPS12 (BioGRID) [PMID 33644029]; RPS13 (BioGRID) [PMID 33644029]; RPS14 (BioGRID) [PMID 33644029]; RPS15 (BioGRID) [PMID 33644029]; RPS15A (BioGRID) [PMID 33644029]; RPS16 (BioGRID) [PMID 33644029].
BTF3 interacts with RPS17 (BioGRID) [PMID 33644029]; RPS18 (BioGRID) [PMID 33644029]; RPS19 (BioGRID) [PMID 33644029]; RPS2 (BioGRID) [PMID 33644029]; RPS20 (BioGRID) [PMID 33644029]; RPS23 (BioGRID) [PMID 33644029]; RPS24 (BioGRID) [PMID 33644029]; RPS25 (BioGRID) [PMID 33644029]; RPS26 (BioGRID) [PMID 33644029]; RPS26P11 (BioGRID) [PMID 33644029]; RPS27 (BioGRID) [PMID 33644029]; RPS27A (BioGRID) [PMID 33644029]; RPS3 (BioGRID) [PMID 33644029]; RPS3A (BioGRID) [PMID 33644029]; RPS4X (BioGRID) [PMID 33644029]; RPS5 (BioGRID) [PMID 33644029]; RPS6 (BioGRID) [PMID 33644029]; RPS7 (BioGRID) [PMID 33644029]; RPS8 (BioGRID) [PMID 33644029]; RPS9 (BioGRID) [PMID 33644029]; RPSA (BioGRID) [PMID 33644029]; RRBP1 (BioGRID) [PMID 33644029]; RSL1D1 (BioGRID) [PMID 33644029]; RTCB (BioGRID) [PMID 33644029]; RTRAF (BioGRID) [PMID 33644029].
BTF3 interacts with RUNX1 (BioGRID) [PMID 33644029]; RUNX3 (BioGRID) [PMID 33644029]; RUVBL1 (BioGRID) [PMID 33644029]; RUVBL2 (BioGRID) [PMID 33644029]; RWDD4 (BioGRID) [PMID 22939629]; S100A4 (BioGRID) [PMID 33644029]; SAFB (BioGRID) [PMID 33644029]; SAR1A (BioGRID) [PMID 33644029]; SAR1B (BioGRID) [PMID 33644029]; SEC16A (BioGRID) [PMID 33644029]; SEPTIN9 (BioGRID) [PMID 33644029]; SERBP1 (BioGRID) [PMID 33644029]; SERPINH1 (BioGRID) [PMID 33644029]; SF3B1 (BioGRID) [PMID 35831314]; SFPQ (BioGRID) [PMID 33644029]; SGTA (BioGRID) [PMID 35271311]; SH3BGRL2 (BioGRID) [PMID 33644029]; SHANK3 (BioGRID) [PMID 33644029]; SHKBP1 (BioGRID) [PMID 33644029]; SHROOM3 (BioGRID) [PMID 33644029]; SIPA1L1 (BioGRID) [PMID 33644029]; SIPA1L3 (BioGRID) [PMID 33644029]; SKIDA1 (BioGRID) [PMID 33644029]; SKP1 (BioGRID) [PMID 33644029]; SLC25A13 (BioGRID) [PMID 33644029].
BTF3 interacts with SLC25A3 (BioGRID) [PMID 33644029]; SLC25A5 (BioGRID) [PMID 33644029]; SLC25A6 (BioGRID) [PMID 33644029]; SLC2A1 (BioGRID) [PMID 33644029]; SMARCAL1 (BioGRID) [PMID 33644029]; SMC2 (BioGRID) [PMID 35831314]; SMC6 (IntAct/BioGRID) [PMID 26496610]; SMG1 (BioGRID) [PMID 33644029]; SMTN (BioGRID) [PMID 33644029]; SMYD2 (IntAct/BioGRID) [PMID 24981860, 32296183]; SNRNP200 (BioGRID) [PMID 33644029]; SNRNP27 (BioGRID) [PMID 33644029]; SNRPD2 (BioGRID) [PMID 33644029]; SNRPD3 (BioGRID) [PMID 33644029]; SNRPG (BioGRID) [PMID 33644029]; SNRPGP15 (BioGRID) [PMID 33644029]; SNU13 (BioGRID) [PMID 33644029]; SPECC1 (BioGRID) [PMID 33644029]; SPECC1L (BioGRID) [PMID 33644029]; SPICE1 (IntAct/BioGRID) [PMID 26638075]; SPTAN1 (BioGRID) [PMID 33644029]; SPTB (BioGRID) [PMID 33644029]; SPTBN1 (BioGRID) [PMID 33644029]; SQSTM1 (BioGRID) [PMID 33644029]; SRP14 (BioGRID) [PMID 33644029].
BTF3 interacts with SRP9 (BioGRID) [PMID 33644029]; SRPK2 (BioGRID) [PMID 33644029]; SRRM1 (BioGRID) [PMID 33644029]; SRRM2 (BioGRID) [PMID 33644029]; SRSF1 (BioGRID) [PMID 33644029]; SRSF2 (BioGRID) [PMID 26344197, 33644029]; SRSF3 (BioGRID) [PMID 33644029]; SRSF5 (BioGRID) [PMID 33644029]; SRSF6 (BioGRID) [PMID 33644029]; SRSF7 (BioGRID) [PMID 33644029]; SSBP1 (BioGRID) [PMID 33644029]; SSRP1 (BioGRID) [PMID 33644029]; STAMBP (BioGRID) [PMID 33644029]; STAU1 (BioGRID) [PMID 33644029, 36232890]; STIL (IntAct/BioGRID) [PMID 26638075]; STRAP (BioGRID) [PMID 33644029]; SUGT1 (BioGRID) [PMID 33644029]; SUPT16H (BioGRID) [PMID 33644029]; SVIL (BioGRID) [PMID 33644029]; SYK (BioGRID) [PMID 33644029]; SYNCRIP (BioGRID) [PMID 33644029]; TADA2B (BioGRID) [PMID 33644029]; TAF1 (BIND) [PMID 12808131]; TARDBP (BioGRID) [PMID 33644029]; TAX1BP1 (BioGRID) [PMID 33644029].
BTF3 interacts with TBL2 (BioGRID) [PMID 33644029]; TBP (BioGRID) [PMID 33644029]; TCF7 (BioGRID) [PMID 33644029]; TCF7L1 (BioGRID) [PMID 33644029]; TCF7L2 (BioGRID) [PMID 33644029]; TCOF1 (BioGRID) [PMID 33644029]; TECR (BioGRID) [PMID 33644029]; TFAM (BioGRID) [PMID 33644029]; TFCP2 (BioGRID) [PMID 33644029]; TFE3 (BioGRID) [PMID 33644029]; TGM2 (BioGRID) [PMID 33644029]; THOC7 (BioGRID) [PMID 33644029]; THRA (BioGRID) [PMID 33644029]; THRAP3 (BioGRID) [PMID 33644029]; THRB (BioGRID) [PMID 33644029]; TJP1 (BioGRID) [PMID 33644029]; TJP2 (BioGRID) [PMID 33644029]; TMEM17 (IntAct/BioGRID) [PMID 26638075]; TMEM263 (BioGRID) [PMID 35271311]; TMEM33 (BioGRID) [PMID 33644029]; TMOD3 (BioGRID) [PMID 33644029]; TMPO (BioGRID) [PMID 33644029]; TMT1B (BioGRID) [PMID 33644029]; TNIP1 (BioGRID) [PMID 33644029]; TNKS1BP1 (BioGRID) [PMID 33644029].
BTF3 interacts with TOMM20 (BioGRID) [PMID 33644029]; TOMM70 (BioGRID) [PMID 35271311]; TOP1 (BioGRID) [PMID 33644029]; TOP2A (BioGRID) [PMID 33644029]; TOP3A (BioGRID) [PMID 33644029]; TOR1A (BioGRID) [PMID 35271311]; TP53 (BioGRID) [PMID 33644029]; TPI1 (BioGRID) [PMID 33644029]; TPM1 (BioGRID) [PMID 33644029]; TPM3 (BioGRID) [PMID 33644029]; TPM4 (BioGRID) [PMID 33644029]; TRA2A (BioGRID) [PMID 33644029]; TRA2B (BioGRID) [PMID 33644029]; TRAF6 (IntAct) [PMID 17353931]; TRIM25 (BioGRID) [PMID 33644029]; TRIM28 (BioGRID) [PMID 33644029]; TRIM29 (BioGRID) [PMID 33644029]; TRIM67 (BioGRID) [PMID 36215168]; TRPV2 (BioGRID) [PMID 33644029]; TSG101 (BioGRID) [PMID 33961781]; TUBA1A (BioGRID) [PMID 33644029]; TUBA4A (BioGRID) [PMID 33644029]; TUBA4B (BioGRID) [PMID 33644029]; TUBB (BioGRID) [PMID 33644029, 35271311]; TUBB2A (BioGRID) [PMID 33644029].
BTF3 interacts with TUBB2B (BioGRID) [PMID 33644029]; TUBB4B (BioGRID) [PMID 33644029]; TUBB6 (BioGRID) [PMID 33644029]; TUFM (BioGRID) [PMID 33644029]; TWF1 (BioGRID) [PMID 33644029]; TWNK (BioGRID) [PMID 33644029]; TXLNA (IntAct/BioGRID) [PMID 25416956, 33644029, 33961781]; TXLNB (IntAct/BioGRID) [PMID 25416956]; TXLNG (BioGRID) [PMID 33644029, 33961781]; TXN (BioGRID) [PMID 33644029]; U2AF2 (BioGRID) [PMID 33644029]; UACA (BioGRID) [PMID 33644029]; UBAP2L (BioGRID) [PMID 33644029]; UBTF (BioGRID) [PMID 33644029]; UPF1 (BioGRID) [PMID 33644029]; USP17L24 (IntAct) [PMID 19615732]; USP17L25 (IntAct) [PMID 19615732]; USP17L26 (IntAct) [PMID 19615732]; USP17L27 (IntAct) [PMID 19615732]; USP17L28 (IntAct) [PMID 19615732]; USP17L29 (IntAct) [PMID 19615732]; USP17L30 (IntAct) [PMID 19615732]; USP17L9P (BioGRID) [PMID 19615732]; UTP18 (BioGRID) [PMID 33644029]; VAMP5 (IntAct/BioGRID) [PMID 30833792].
BTF3 interacts with VAPA (BioGRID) [PMID 33644029]; VCP (BioGRID) [PMID 33644029, 35562734]; VHL (IntAct) [PMID 17353931]; VIL1 (BioGRID) [PMID 33644029]; VIM (BioGRID) [PMID 33644029]; VPS28 (BioGRID) [PMID 33961781]; VPS37C (BioGRID) [PMID 33961781]; VPS4A (BioGRID) [PMID 33644029]; VPS4B (BioGRID) [PMID 33644029]; VRK3 (BioGRID) [PMID 33644029]; WDR5 (BioGRID) [PMID 33644029]; WWP2 (BioGRID) [PMID 31048545]; XRCC1 (BioGRID) [PMID 33644029]; XRCC5 (BioGRID) [PMID 33644029]; XRCC6 (BioGRID) [PMID 33644029]; XRN2 (BioGRID) [PMID 33644029]; YAP1 (BioGRID) [PMID 33644029]; YBX1 (BioGRID) [PMID 33644029]; YES1 (BioGRID) [PMID 33961781]; YWHAB (BioGRID) [PMID 33644029]; YWHAE (BioGRID) [PMID 23472066, 33644029]; YWHAG (BioGRID) [PMID 33644029]; YWHAH (BioGRID) [PMID 33644029]; YWHAQ (BioGRID) [PMID 33644029]; YWHAZ (BioGRID) [PMID 33644029].
BTF3 interacts with ZAP70 (BioGRID) [PMID 33644029]; ZC3HAV1 (BioGRID) [PMID 33644029]; ZDHHC17 (IntAct/BioGRID) [PMID 24705354]; ZNF207 (BioGRID) [PMID 33644029]; ZNF488 (BioGRID) [PMID 33644029]; ZNG1B (BioGRID) [PMID 24981860]; ZRANB1 (BioGRID) [PMID 35944360].
BTF3 is in a complex with NACA (IntAct) [PMID 14681455, 23604074].